PMC7334043 F2
Homo sapiens, Enrichr library PFOCR Pathways 2023

Study: PMC7334043
Set type: genes read from a pathway figure of a published paper
Resource: https://pfocr.wikipathways.org/

Genes (12):
IDH1 IDI1 IDH2 GPD2 PEX10 ME1 GPD1 MDH2 LPA TPI1 PDCL MDH1
